# Foot Deformities

Organism: Rattus norvegicus
Source: Rat Genome Database disease ontology annotations
Further genes annotated only to more specific terms: 394
Evidence codes: ISO sequence orthology

Alterations or deviations from normal shape or size which result in a disfigurement of the foot.

Genes annotated directly (1):
- Trpv4 (transient receptor potential cation channel, subfamily V, member 4): ISO from ClinVar

Identifier: DOID:9003938
Synonyms: Foot Deformity; Metatarsal Deformities; Metatarsal Deformity
Parent terms: is a musculoskeletal system disease
Child terms with annotated genes: Congenital Foot Deformities (386); Foot Deformities, Acquired (348); Hallux Varus (2); Hallux Valgus (19)
